positive regulation of oxidoreductase activity
Pseudomonas aeruginosa PAO1, Gene Ontology annotations

Any process that activates or increases the frequency, rate or extent of oxidoreductase activity, the catalysis of an oxidation-reduction (redox) reaction, a reversible chemical reaction in which the oxidation state of an atom or atoms within a molecule is altered.

Identifier: GO:0051353
Synonyms: oxidoreductase activator; up regulation of oxidoreductase activity; up-regulation of oxidoreductase activity; upregulation of oxidoreductase activity
Parent terms: is a positive regulation of catalytic activity; is a regulation of oxidoreductase activity
Child terms with annotated genes: positive regulation of superoxide dismutase activity (1)
Aspect: biological process
Evidence codes: IMP mutant phenotype

Genes annotated directly (2):
- dnr (transcriptional regulator Dnr): involved in, IMP PMID:9767567
- anr (transcriptional regulator Anr): involved in, IMP PMID:9767567

Further genes annotated to more specific terms (1):
oxyR
